Floating-Harbor syndrome
Homo sapiens, Orphanet rare diseases and associated genes

A multiple congenital anomalies/dysmorphic syndrome-intellectual disability that is characterized by facial dysmorphism, short stature with delayed bone age, and expressive language delay.

Identifier: ORPHA:2044
Parent terms: is a Malformation syndrome with short stature; is a Multiple congenital anomalies/dysmorphic syndrome-intellectual disability; is a Genetic multiple congenital anomalies/dysmorphic syndrome-intellectual disability; is a Genetic malformation syndrome with short stature

Associated genes (1):
- SRCAP (Snf2 related CREBBP activator protein): disease-causing germline mutation(s), PMID:22965468
